# GTP metabolic process (GO:0046039)

Organism: Mus musculus
Source: miEAA, GO Annotations indirect mature

microRNAs (26):
mmu-miR-10a-5p, mmu-miR-3471, mmu-miR-1906, mmu-miR-3067-5p, mmu-miR-149-5p, mmu-miR-7b-5p, mmu-miR-10b-5p, mmu-miR-290a-5p, mmu-miR-205-5p, mmu-miR-133a-3p, mmu-miR-155-5p, mmu-miR-17-5p, mmu-miR-223-3p, mmu-miR-758-3p, mmu-miR-19b-3p, mmu-miR-15a-5p, mmu-miR-292a-5p, mmu-miR-706, mmu-miR-124-3p, mmu-miR-31-5p, mmu-miR-9-5p, mmu-miR-26a-5p, mmu-miR-335-5p, mmu-miR-451a, mmu-miR-339-5p,
mmu-miR-181b-5p
